Organism: Drosophila melanogaster
Source: Gene Ontology annotations
Aspect: cellular component
Evidence codes: IDA direct assay

Genes annotated directly (1):
- Rbfox1 (RNA-binding Fox protein 1): is active in, IDA PMID:29358748

GO term: nuclear stress granule
A dense aggregation in the nucleus composed of proteins and RNAs that appear when the cell is under stress.
Identifier: GO:0097165
Parent terms: is a nuclear ribonucleoprotein granule
